RANBP10 (Homo sapiens): relations recorded in MSigDB transcription factor motif sets

RANBP10 has its expression controlled by ESRRA; FOXO4; LEF1; MAZ; REL; RELA; SF1; SP1; SREBF1.